GO term: UDP-N-acetylgalactosamine metabolic process
Species: Canis lupus familiaris
Database: Gene Ontology annotations
Description: The chemical reactions and pathways involving UDP-N-acetylgalactosamine, a substance composed of N-acetylgalactosamine, a common structural unit of oligosaccharides, in glycosidic linkage with uridine diphosphate.
Identifier: GO:0019276
Synonyms: UDP-N-acetylgalactosamine metabolism
Parent terms: is a amino sugar metabolic process; is a nucleotide-sugar metabolic process
Aspect: biological process
Evidence codes: IBA biological aspect of ancestor; IEA electronic annotation

Genes annotated directly (2):
- B4GALNT2 (beta-1,4-N-acetyl-galactosaminyltransferase 2): involved in, IBA; IEA
- EXTL2 (exostosin like glycosyltransferase 2): involved in, IEA
